Set: protein kinase a regulatory subunit binding
Species: Homo sapiens
Database: Harmonizome dataset GO Molecular Function Annotations
Description: Interacting selectively and non-covalently with one or both of the regulatory subunits of protein kinase A. (Gene Ontology, GO_0034237)
Link: http://amigo.geneontology.org/amigo/term/GO:0034237
Set type: molecular function
Association: gene-molecular function associations from curated gene annotations
Measurement: association by literature curation

Genes (9):
- AKAP8 (A-kinase anchoring protein 8)
- ARFGEF2 (ARF guanine nucleotide exchange factor 2)
- AKAP6 (A-kinase anchoring protein 6)
- AKAP7 (A-kinase anchoring protein 7)
- AKAP19 (A-kinase anchoring protein 19)
- ARFGEF1 (ARF guanine nucleotide exchange factor 1)
- KCNQ1 (potassium voltage-gated channel subfamily Q member 1)
- PJA2 (praja ring finger ubiquitin ligase 2)
- RYR2 (ryanodine receptor 2)
